Compounds and their targets, DrugCentral
Organism: Rattus norvegicus

cannabidiol: Cnr1 (pKi 5.9; gpcr); Faah (pIC50 4.27; enzyme); Trpv2 (activator; pEC50 5.43; ion channel)
dronabinol: Cnr1 (pKi 7.43; gpcr); Cnr2 (pKi 7.34; gpcr); Trpv2 (activator; pEC50 4.85; ion channel)
nabilone: Cnr1 (pKi 8.66; gpcr)
rimonabant: Cnr1 (pKi 9.51; gpcr)
opicapone: Comt (inhibitor; pKi 8.82; enzyme)
tiliquinol: Comt (pIC50 4.35; enzyme)
cloxiquine: Comt (pIC50 4.63; enzyme)
oxyquinoline: Comt (pIC50 4.67; enzyme)
nitroxoline: Comt (pIC50 4.7; enzyme)
chiniofon: Comt (pIC50 5.15; enzyme)
diiodohydroxyquinoline: Comt (pIC50 5.25; enzyme)
clioquinol: Comt (pIC50 5.32; enzyme)
broxyquinoline: Comt (pIC50 5.39; enzyme)
entacapone: Comt (pIC50 7.89; enzyme)
tolcapone: Comt (pIC50 8.66; enzyme); Abcb11 (pIC50 4.33; transporter)
trimetazidine: Cpt1b (pIC50 5.89; enzyme)
levocarnitine: Cpt1b (pKi 4; enzyme); Cpt2 (pKi 4; enzyme)
corticorelin: Crhr2 (agonist; pKd 7.9; gpcr)
plerixafor: Cxcr4 (pIC50 6.97; gpcr)
metyrapone: Cyp11b1 (pIC50 5.34; enzyme)
osilodrostat: Cyp11b1 (pIC50 6.3; enzyme); Cyp11b2 (pIC50 6.96; enzyme)
abiraterone acetate: Cyp17a1 (pIC50 7.9; enzyme)
aminoglutethimide: Cyp19a1 (pEC50 6.59; enzyme)
pyrimethamine: Dhfr (pIC50 5.85; enzyme)
cycloguanil: Dhfr (pIC50 6.96; enzyme)
brodimoprim: Dhfr (pIC50 7.82; enzyme)
trimetrexate: Dhfr (pIC50 8.52; enzyme)
methotrexate: Dhfr (pKi 10.14; enzyme)
trimethoprim: Dhfr (pKi 4.84; enzyme)
atovaquone: Dhodh (pIC50 6.15; enzyme)
leflunomide: Dhodh (pIC50 8.05; enzyme)
teriflunomide: Dhodh (pIC50 8.05; enzyme)
sitagliptin: Dpp4 (pIC50 7.48; enzyme)
teneligliptin: Dpp4 (pIC50 9.54; enzyme)
lurasidone: Drd2 (antagonist; pKi 8.77; gpcr); Htr1a (agonist; pKi 8.17; gpcr); Htr2a (antagonist; pKi 8.69; gpcr)
perlapine: Drd2 (pIC50 5.57; gpcr)
alizapride: Drd2 (pIC50 6.7; gpcr)
cariprazine: Drd2 (pIC50 7.8; gpcr); Drd3 (pIC50 8.8; gpcr)
terguride: Drd2 (pIC50 8.4; gpcr); Htr1a (pIC50 7.6; gpcr); Drd1 (pIC50 7.16; gpcr)
fenoldopam: Drd2 (pKd 5.89; gpcr); Drd1 (pKi 8.52; gpcr); Adora2b (pKi 7.45; gpcr)
